# GIGYF1

Organism: Homo sapiens
Source: Harmonizome dataset Pathway Commons Protein-Protein Interactions
Set type: interacting protein
Association: protein-protein associations from low-throughput or high-throughput protein-protein interaction data
Measurement: association by data aggregation

GRB10 interacting GYF protein 1.  (NCBI Entrez Gene Database, 64599)

Genes (693):
ABHD12 ABLIM1 ACACB ACAD11 ACOT8 ACTB ACTN1 ACTN3 ACTR3 AFG3L2 AGAP3 AIFM1 AKAP9 ALG1 ALYREF AMOT AMOTL1 AMPD2 ANAPC1 ANAPC5 ANKFY1 AP2A1 ARAF ARCN1 ARHGEF2
ARL8A ARPC2 ASB2 ASPH ATG2A ATN1 ATP1A1 ATP1B3 ATP2A2 ATP5F1A ATP5F1C ATP5F1D ATP5MF ATP5MG ATP5MK ATP5PB ATP5PD ATP5PF ATP5PO ATXN10 ATXN2L AUP1 AURKB BAD BAG2
BAIAP2 BAX BCAP31 BICD1 BLTP3B BRAF BRD8 BSG BZW1 C1QBP C3 CALM1 CAMKK1 CANX CBL CCAR1 CCDC106 CCDC124 CCDC47 CCDC6 CCDC85C CCP110 CCT2 CCT5 CCT7
CDC16 CDC25C CDC42EP1 CDC5L CDIPT CDK16 CDK17 CDK18 CEP170 CEP170B CEP192 CEP250 CEP72 CEP85 CEPT1 CGN CHCHD3 CHCHD6 CHM CHP1 CLASP1 CLASP2 CLCF1 CLPB CLPP
CLPX CLTA CNN1 CNOT1 CNOT9 CNTROB COPB2 COPG2 COX17 COX4I1 COX5A COX6C COXFA4 CPAP CPM CPSF6 CPT1A CPT2 CPVL CRTC2 CRTC3 CSE1L CSPP1 CTNNB1 CTTN
CWC15 CWC27 CYB5B CYB5R3 CYFIP2 CYLD DAD1 DDX39A DDX3X DDX41 DDX50 DDX6 DENND1A DENND4A DENND4C DHCR7 DHRS7 DHRS7B DLGAP4 DMTN DNAJA1 DNAJA2 DNAJA4 DNAJC11 DNAJC7
DNTTIP1 DOCK11 DPM1 ECH1 ECPAS EDC3 EDC4 EEF1A2 EEF1B2 EEF1G EEF2 EIF2S1 EIF4A1 EIF4E2 EIF4ENIF1 ELAVL1 ELOB ELOC EMD ENO1 ENTR1 EPB41L3 EPB41L5 EPHX1 EPRS1
ERLIN2 ESR1 ESR2 ESYT2 EXO1 FAM120A FAM162A FAM186B FANCD2 FANCI FIP1L1 FKBP8 FLG FLNB FLNC FMR1 FOXO3 FTSJ3 FUBP3 GAPVD1 GARRE1 GCN1 GFAP GID8 GIGYF2
GNB3 GNL2 GNL3 GOLGA3 GOLGA4 GRB10 GRIP1 GSN GSPT1 GTF3C1 GTF3C3 GTF3C4 GTF3C5 GTPBP4 H1-2 H1-3 H3C2 HACD3 HADHA HADHB HCFC1 HCFC2 HDAC4 HDAC5 HDAC7
HEATR4 HGS HM13 HNRNPA2B1 HNRNPC HNRNPD HNRNPDL HNRNPH2 HNRNPK HNRNPM HNRNPUL1 HP1BP3 HR HSD17B12 HSP90AA1 HSP90AB1 HSPA6 HSPA8 HSPBP1 HTATSF1 IARS1 IGF1R IGF2BP3 IMMT IMPDH2
IRAK1 IRS2 IRS4 JCAD KATNAL2 KHDRBS1 KIAA0930 KIAA1549 KIAA1671 KIF1B KIF1C KLC2 KLC4 KPNA2 KPNB1 KRI1 KRTCAP2 KSR1 LAD1 LAMP1 LARP1 LAS1L LATS2 LETM1 LIMA1
LIMD1 LIN7C LMAN1 LMAN2 LMO7 LONP1 LRPPRC LRRC1 LRRC59 LUZP1 LYAR LYPLAL1 LZTS2 M6PR MAD2L1 MAGI1 MAIP1 MAP2K1 MAP2K2 MAP3K2 MARK1 MARK2 MARK3 MARS1 MAST2
MED1 MED12 MED13 MED14 MED16 MED17 MED23 MED24 MED27 MED4 MIDEAS MIPOL1 MLF2 MLLT11 MMS19 MOB1A MOV10 MPDZ MPHOSPH9 MRPL15 MRPL38 MRPL44 MRPL45 MRPS15 MRPS2
MRPS21 MRPS22 MRPS27 MRPS31 MRPS5 MRPS9 MTA2 MTMR12 MTREX MYBBP1A MYL6 MYLK2 MYO1C MYO3B NADK NAP1L1 NAT10 NAV1 NBPF8 NCBP1 NCBP2 NCKAP1 NCKAP5L NCKIPSD NCOA3
NDUFA13 NDUFA5 NDUFA8 NDUFAF3 NDUFAF4 NDUFS3 NDUFS7 NELFA NELFB NF1 NIN NINL NIPSNAP1 NME7 NOMO3 NOP56 NOTCH1 NOTCH2 NRIP1 NUCLEOLIN NUP205 OFD1 OSBPL8 PABPC1 PABPC1L
PABPC3 PABPC5 PAK4 PALS1 PARD3 PARP1 PARP8 PATJ PBRM1 PCBP1 PCBP2 PCNA PCYOX1 PDZD11 PELP1 PES1 PFKFB2 PGRMC1 PGRMC2 PHB1 PHB2 PHGDH PHLDB2 PI4KB PIK3C2A
PIK3R4 PKP2 PKP3 PKP4 PLEKHA1 PLEKHA5 PLEKHA7 PLEKHG1 PLOD1 PNKD POLDIP2 POLR2H PPFIA1 PPFIBP1 PPM1H PPP1R13B PPP2CB PPP2R1A PPP2R1B PPP2R5C PPP2R5D PPP6C PRDX3 PRDX4 PREPL
PRKDC PRKRA PROSER2 PRPF31 PRPH PRRC2C PSMD1 PSMD2 PSMD6 PTCD3 PTPN13 PTPN14 PTRH2 PUM1 R3HDM1 R3HDM2 RAB10 RAB11A RAB11FIP1 RAB11FIP2 RAB14 RAB1B RAB21 RAB5C RAB6A
RAB7A RACK1 RAD23A RADIL RAF1 RALGPS2 RALY RANBP1 RANBP9 RAPGEF6 RASAL2 RBBP4 RBM10 RBM14 RBM15 RBM25 RBM43 RBM47 RBMXL2 RCN2 REEP4 RFT1 RICTOR RMDN3 RPF2
RPL12 RPL13 RPL13AP3 RPL15 RPL17 RPL18 RPL18A RPL19 RPL21 RPL22 RPL23 RPL23A RPL26 RPL27 RPL29 RPL3 RPL32 RPL35 RPL36 RPL36AL RPL3L RPL4 RPL5 RPL6 RPL7
RPL7A RPL8 RPLP0 RPLP1 RPLP2 RPN1 RPN2 RPS11 RPS13 RPS14 RPS16 RPS18 RPS24 RPS25 RPS26 RPS27 RPS27L RPS28 RPS3 RPS3A RPS4X RPS4Y1 RPS6 RPS7 RPS9
RPSA RRBP1 RRP12 RTCB RTKN RUVBL1 RUVBL2 SACK1B SACM1L SAMD4A SAMD4B SCAMP3 SCN1A SCO2 SDF4 SDHA SEC22B SEC61A1 SEC61B SERBP1 SF3A1 SF3B3 SFXN1 SH3PXD2A SH3RF1
SH3RF3 SHKBP1 SHROOM3 SIN3A SIPA1L1 SIPA1L2 SIPA1L3 SKP1 SLC16A1 SLC1A5 SLC25A1 SLC25A10 SLC25A11 SLC25A12 SLC25A13 SLC25A18 SLC25A3 SLC25A4 SLC25A5 SLC25A6 SLC37A4 SLC3A2 SLC7A6 SMARCA5 SMARCC2
SMC1A SMC4 SMN2 SMTN SND1 SNRPF SORBS1 SORBS2 SPICE1 SPRR1B SPTLC1 SRGAP2 SRPRB SRRM2 SRSF2 SRSF5 SSR1 SSR3 SSR4 SSX2IP ST13 STAM STAT2 STAT3 STIP1
STK3 STOML2 STUB1 STXBP4 SV2A SYNGAP1 SYNGR1 SYNJ2BP TAF15 TAGLN2 TANC2 TARS2 TBC1D1 TBC1D22A TBC1D22B TBC1D4 TBC1D5 TBK1 TBKBP1 TCHP TCOF1 TECR TEX10 TFRC THOC6
TIMM10 TIMM23 TIMM50 TJP1 TJP2 TM9SF2 TMED10 TMED2 TMEM109 TMEM205 TMEM33 TMX1 TNPO2 TNPO3 TNRC6B TNS2 TOGARAM1 TOMM22 TOMM70 TP53BP2 TPD52L1 TRIM24 TRIM28 TRIM32 TSC2
TTC1 TTC28 TUBB TUBB2A TUBB3 TUBB4A TUBB4B TUBB6 TXN UBE2C UFL1 UQCRC1 UQCRC2 USP54 USP7 USP8 VAMP3 VAPA VAT1 VDAC1 VDAC2 VIM VIPAS39 VPS33B WDR18
WDR62 WNK1 XPO1 XPO5 XPOT XRCC5 YBX1 YWHAB YWHAE YWHAG YWHAH YWHAQ YWHAZ ZCCHC8 ZFP36 ZFP36L2 ZMPSTE24 ZNG1F

Link: http://www.ncbi.nlm.nih.gov/gene/64599
